Organism: Rattus norvegicus
Source: Rat Genome Database disease ontology annotations
Evidence codes: ISO sequence orthology

Genes annotated directly (1):
- Lrp4 (LDL receptor related protein 4): ISO from CTD; ISO from OMIM; ISO from ClinVar PMID:10756427; 1 more

Disease: Cenani-Lenz syndactyly syndrome
A dysostosis characterized by syndactyly, malformation of the forearm and lower limb bones, renal hypoplasia or aplasia and that has material basis in homozygous or compound heterozygous mutation in the LRP4 gene on chromosome 11p11.
Identifier: DOID:0090015
Synonyms: Cenani-Lenz Syndactyly; Cenani syndactylism; CLSS; syndactyly, Cenani-Lenz type; Syndactyly type 7; syndactyly type VII
Parent terms: is a syndactyly; is a dysostosis; is a genetic disease
